mastitis
Homo sapiens, Rat Genome Database disease ontology annotations

A breast disease characterized by painful infection of the breast tissue.

Identifier: DOID:10690
Synonyms: breast inflammation; inflammatory breast disease; inflammatory disease of breast
Parent terms: is a breast disease; is a Puerperal Disorders
Evidence codes: EXP inferred from experiment; IEP expression pattern; ISO sequence orthology

Genes annotated directly (5):
- CXCR2 (C-X-C motif chemokine receptor 2): EXP from CTD PMID:16041010
- TLR9 (toll like receptor 9): resistance, ISO PMID:17321466
- C3 (complement C3): ISO PMID:8746955
- TLR4 (toll like receptor 4): ISO PMID:21691936
- CCL4 (C-C motif chemokine ligand 4): IEP PMID:16250882
